Organism: Rattus norvegicus
Source: Gene Ontology annotations
Aspect: biological process
Evidence codes: IBA biological aspect of ancestor; ISO sequence orthology; ISS sequence or structural similarity

Genes annotated directly (9):
- Cd36 (CD36 molecule): involved in, ISS; ISO
- Lima1 (LIM domain and actin binding 1): involved in, ISO
- Pnlip (pancreatic lipase): acts upstream of or within, ISO
- Npc1l1 (NPC1 like intracellular cholesterol transporter 1): involved in, IBA; ISO
- Npc1 (NPC intracellular cholesterol transporter 1): involved in, IBA
- Cel (carboxyl ester lipase): involved in, ISO
- Ldlr (low density lipoprotein receptor): involved in, ISO
- Cd36l1 (CD36 molecule like 1): involved in, ISS; ISO
- LOC134486712 (platelet glycoprotein 4-like): involved in, ISS; ISO

GO term: intestinal cholesterol absorption
Uptake of cholesterol into the blood by absorption from the small intestine.
Identifier: GO:0030299
Parent terms: is a intestinal lipid absorption; part of lipid digestion
